Relations of Homo sapiens MT-ND2 in curated interaction databases, through Pathway Commons

MT-ND2 interacts with ACAD9 (BioGRID) [PMID 32877691]; CCDC90B (BioGRID) [PMID 32877691]; FNDC4 (IntAct/BioGRID) [PMID 28514442]; GRIN1 (BioGRID) [PMID 15069201]; HSCB (IntAct/BioGRID) [PMID 28380382]; IPPK (IntAct/BioGRID) [PMID 28514442]; NDUFA11 (IntAct/BioGRID) [PMID 24344204]; NDUFA6 (IntAct) [PMID 12611891]; NDUFA7 (BioGRID) [PMID 33961781]; NDUFB11 (BioGRID) [PMID 33961781]; NDUFB3 (BioGRID) [PMID 33961781]; NDUFB5 (BioGRID) [PMID 33961781]; NDUFC2 (BioGRID) [PMID 33961781]; NDUFS3 (IntAct/BioGRID) [PMID 28514442]; NDUFS6 (IntAct/BioGRID) [PMID 28514442, 33961781]; NDUFV3 (BioGRID) [PMID 33961781]; PARK7 (BioGRID) [PMID 18626009]; PRNP (BioGRID) [PMID 36543142]; SMAD4 (BioGRID) [PMID 31932471]; SRC (BioGRID/HPRD) [PMID 15069201]; STK11 (IntAct/BioGRID) [PMID 25640309]; TIMMDC1 (IntAct/BioGRID) [PMID 24344204]; YME1L1 (BioGRID) [PMID 22262461].
MT-ND2 is affected by FAD (IntAct) [PMID 14681455, 16756485, 16828051, 24344204, 30030361]; FMN(3-) (IntAct) [PMID 14681455, 16756485, 16828051, 24344204, 30030361]; Fe2S2 iron-sulfur cluster (IntAct) [PMID 14681455, 16756485, 16828051, 24344204, 30030361]; Fe4S4 iron-sulfur cluster (IntAct) [PMID 14681455, 16756485, 16828051, 24344204, 30030361]; iron-sulfur cluster (IntAct) [PMID 14681455, 16756485, 16828051, 24344204, 30030361].
MT-ND2 is in a complex with MT-ND1 (IntAct/CORUM) [PMID 12611891, 14681455, 15317750, 16756485, 16828051, 17557076 and 2 more]; MT-ND3 (IntAct/CORUM) [PMID 12611891, 14681455, 15317750, 16756485, 16828051, 17557076 and 2 more]; MT-ND4 (IntAct) [PMID 14681455, 16756485, 16828051, 24344204, 30030361]; MT-ND4L (IntAct/CORUM) [PMID 12611891, 14681455, 15317750, 16756485, 16828051, 24344204 and 1 more]; MT-ND5 (IntAct/CORUM) [PMID 12611891, 14681455, 16756485, 16828051, 24344204, 30030361]; MT-ND6 (IntAct/CORUM) [PMID 12611891, 14681455, 15317750, 16756485, 16828051, 24344204 and 1 more]; NDUFA1 (IntAct/CORUM) [PMID 12611891, 14681455, 15317750, 16756485, 16828051, 24344204 and 1 more]; NDUFA10 (IntAct/CORUM) [PMID 12611891, 14681455, 15317750, 16756485, 16828051, 24344204 and 1 more]; NDUFA11 (IntAct/CORUM) [PMID 12611891, 14681455, 16756485, 16828051, 24344204, 30030361]; NDUFA12 (IntAct/CORUM) [PMID 12611891, 14681455, 16756485, 16828051, 24344204, 30030361]; NDUFA13 (IntAct/CORUM) [PMID 12611891, 14681455, 16756485, 16828051, 24344204, 30030361]; NDUFA2 (IntAct/CORUM) [PMID 12611891, 14681455, 16756485, 16828051, 24344204, 30030361]; NDUFA3 (IntAct/CORUM) [PMID 12611891, 14681455, 15317750, 16756485, 16828051, 24344204 and 1 more]; NDUFA4 (CORUM) [PMID 12611891]; NDUFA5 (IntAct/CORUM) [PMID 12611891, 14681455, 16756485, 16828051, 24344204, 30030361]; NDUFA6 (IntAct/CORUM) [PMID 12611891, 14681455, 15317750, 16756485, 16828051, 24344204 and 1 more]; NDUFA7 (IntAct/CORUM) [PMID 12611891, 14681455, 16756485, 16828051, 24344204, 30030361]; NDUFA8 (IntAct/CORUM) [PMID 12611891, 14681455, 15317750, 16756485, 16828051, 24344204 and 1 more]; NDUFA9 (IntAct/CORUM) [PMID 12611891, 14681455, 15317750, 16756485, 16828051, 24344204 and 1 more]; NDUFAB1 (IntAct/CORUM) [PMID 12611891, 14681455, 16756485, 16828051, 24344204, 30030361]; NDUFAF1 (CORUM) [PMID 17557076]; NDUFB1 (IntAct/CORUM) [PMID 12611891, 14681455, 16756485, 16828051, 24344204, 30030361]; NDUFB10 (IntAct/CORUM) [PMID 12611891, 14681455, 16756485, 16828051, 24344204, 30030361]; NDUFB11 (IntAct/CORUM) [PMID 12611891, 14681455, 16756485, 16828051, 24344204, 30030361]; NDUFB2 (IntAct/CORUM) [PMID 12611891, 14681455, 16756485, 16828051, 24344204, 30030361].
MT-ND2 is in a complex with NDUFB3 (IntAct/CORUM) [PMID 12611891, 14681455, 16756485, 16828051, 24344204, 30030361]; NDUFB4 (IntAct/CORUM) [PMID 12611891, 14681455, 16756485, 16828051, 24344204, 30030361]; NDUFB5 (IntAct/CORUM) [PMID 12611891, 14681455, 16756485, 16828051, 24344204, 30030361]; NDUFB6 (IntAct/CORUM) [PMID 12611891, 14681455, 16756485, 16828051, 24344204, 30030361]; NDUFB7 (IntAct/CORUM) [PMID 12611891, 14681455, 16756485, 16828051, 24344204, 30030361]; NDUFB8 (IntAct/CORUM) [PMID 12611891, 14681455, 16756485, 16828051, 24344204, 30030361]; NDUFB9 (IntAct/CORUM) [PMID 12611891, 14681455, 16756485, 16828051, 24344204, 30030361]; NDUFC1 (IntAct/CORUM) [PMID 12611891, 14681455, 15317750, 16756485, 16828051, 24344204 and 1 more]; NDUFC2 (IntAct/CORUM) [PMID 12611891, 14681455, 16756485, 16828051, 24344204, 30030361]; NDUFS1 (IntAct/CORUM) [PMID 12611891, 14681455, 16756485, 16828051, 24344204, 30030361]; NDUFS2 (IntAct/CORUM) [PMID 12611891, 14681455, 16756485, 16828051, 24344204, 30030361]; NDUFS3 (IntAct/CORUM) [PMID 12611891, 14681455, 16756485, 16828051, 24344204, 30030361]; NDUFS4 (IntAct/CORUM) [PMID 12611891, 14681455, 16756485, 16828051, 24344204, 30030361]; NDUFS5 (IntAct/CORUM) [PMID 12611891, 14681455, 15317750, 16756485, 16828051, 24344204 and 1 more]; NDUFS6 (IntAct/CORUM) [PMID 12611891, 14681455, 16756485, 16828051, 24344204, 30030361]; NDUFS7 (IntAct/CORUM) [PMID 12611891, 14681455, 16756485, 16828051, 24344204, 30030361]; NDUFS8 (IntAct/CORUM) [PMID 12611891, 14681455, 16756485, 16828051, 24344204, 30030361]; NDUFV1 (IntAct/CORUM) [PMID 12611891, 14681455, 16756485, 16828051, 24344204, 30030361]; NDUFV2 (IntAct/CORUM) [PMID 12611891, 14681455, 16756485, 16828051, 24344204, 30030361]; NDUFV3 (IntAct/CORUM) [PMID 12611891, 14681455, 16756485, 16828051, 24344204, 30030361].